GO term: L-glutamine import across plasma membrane
Species: Canis lupus familiaris
Database: Gene Ontology annotations
Description: The directed movement of L-glutamine from outside of a cell, across the plasma membrane and into the cytosol.
Identifier: GO:1903803
Synonyms: L-glutamine import into cell; L-glutamine uptake
Parent terms: is a L-glutamine transport; is a amino acid import across plasma membrane; is a L-alpha-amino acid transmembrane transport
Aspect: biological process
Evidence codes: IEA electronic annotation

Genes annotated directly (2):
- SLC38A1 (solute carrier family 38 member 1): involved in, IEA
- SLC38A3 (solute carrier family 38 member 3): involved in, IEA
